Organism: Homo sapiens
Source: miEAA, miRTarBase mature

microRNAs (6):
hsa-miR-4709-5p, hsa-miR-335-5p, hsa-miR-433-3p, hsa-miR-26b-5p, hsa-miR-186-5p, hsa-miR-6806-5p

microRNA set: GBP2
